# insulin catabolic process

Organism: Drosophila melanogaster
Source: Gene Ontology annotations
Aspect: biological process
Evidence codes: IBA biological aspect of ancestor; IDA direct assay; IMP mutant phenotype

The chemical reactions and pathways resulting in the breakdown of insulin.

Genes annotated directly (1):
- Ide (Insulin degrading metalloproteinase): involved in, IDA PMID:2126597; IMP PMID:24430872; IDA PMID:2659071; IDA PMID:3139025; 1 more

Identifier: GO:1901143
Synonyms: insulin breakdown; insulin catabolism; insulin degradation
Parent terms: is a protein catabolic process; is a insulin metabolic process
